Organism: Macaca mulatta
Source: Gene Ontology annotations
Aspect: molecular function
Evidence codes: IBA biological aspect of ancestor; IEA electronic annotation; ISS sequence or structural similarity

Genes annotated directly (3):
- CHRNA1 (cholinergic receptor nicotinic alpha 1 subunit): enables, IEA | contributes to, IEA; IBA
- CHRNA7 (cholinergic receptor nicotinic alpha 7 subunit): enables, IEA; ISS | contributes to, IBA
- CHRNB2 (cholinergic receptor nicotinic beta 2 subunit): enables, IEA | contributes to, IBA

Genes annotated directly: contributes to, IBA; IEA | enables, IEA (6):
- CHRNA10 (cholinergic receptor nicotinic alpha 10 subunit)
- CHRND (cholinergic receptor nicotinic delta subunit)
- CHRNA5 (cholinergic receptor nicotinic alpha 5 subunit)
- CHRNB1 (cholinergic receptor nicotinic beta 1 subunit)
- CHRNB3 (cholinergic receptor nicotinic beta 3 subunit)
- CHRNA6 (cholinergic receptor nicotinic alpha 6 subunit)

Genes annotated directly: contributes to, IBA | enables, IEA (8):
CHRNE, CHRNA3, CHRNA2, CHRNG, CHRNA9, LOC719678, CHRNA4, CHRNB4

GO term: acetylcholine-gated monoatomic cation-selective channel activity
Selectively enables the transmembrane transfer of a cation by a channel that opens upon binding acetylcholine.
Identifier: GO:0022848
Synonyms: acetylcholine-activated cation-selective channel activity; acetylcholine-gated cation channel activity; ionotropic acetylcholine receptor activity; nAChR; nicotinergic acetylcholine receptor activity; nicotinic acetylcholine-activated cation-selective channel activity
Parent terms: is a excitatory extracellular ligand-gated monoatomic ion channel activity; is a postsynaptic neurotransmitter receptor activity; is a ligand-gated monoatomic cation channel activity; is a transmitter-gated monoatomic ion channel activity involved in regulation of postsynaptic membrane potential
